carnitine O-octanoyltransferase activity
Caenorhabditis elegans, Gene Ontology annotations

Catalysis of the reaction: (R)-carnitine + octanoyl-CoA = CoA + O-octanoyl-(R)-carnitine.

Identifier: GO:0008458
Parent terms: is a carnitine O-acyltransferase activity
Aspect: molecular function
Evidence codes: IBA biological aspect of ancestor

Genes annotated directly (2):
- F41E7.6 (Choline/carnitine acyltransferase domain-containing protein): enables, IBA
- T20B3.1 (Choline/carnitine acyltransferase domain-containing protein): enables, IBA
